# UV-sensitive syndrome

Organism: Homo sapiens
Source: Alliance of Genome Resources disease annotations
Evidence codes: IAGP association of genotype and phenotype

A skin disease characterized by photosensitivity and liver spots (solar lentigines).

Associated genes (3):
- ERCC6 (ERCC excision repair 6, chromatin remodeling factor): implicated, IAGP
- ERCC8 (ERCC excision repair 8, CSA ubiquitin ligase complex subunit): implicated, IAGP
- UVSSA (UV stimulated scaffold protein A): implicated, IAGP

Identifier: DOID:0060240
Parent terms: is a autosomal recessive disease; is a syndrome; is a photosensitivity disease
